staphylococcal
Homo sapiens, Harmonizome dataset GeneRIF Biological Term Annotations

Set type: biological term
Association: gene-biological term associations from literature-supported statements describing functions of genes
Measurement: association by literature curation

Genes (34):
B3GAT1, C3, C5, CD28, CDC42SE2, CFH, CXCL10, DSG1, DSG4, F10, F2, FCN2, GP1BA, HLA-DRB1, HLA-DRB4, IFNG, IL10, IL1B, IL31, IL5RA, IL6, JUN, MBL2, NFKB1, PLCB2,
PTAFR, RELA, RHOA, RNASE7, RND3, TIMD4, TLR2, TNFRSF1A, TRB
